# Ehlers-Danlos syndrome classic type 2

Organism: Danio rerio
Source: Alliance of Genome Resources disease annotations
Evidence codes: IEA electronic annotation

An Ehlers-Danlos syndrome that has material basis in heterozygous mutation in the collagen alpha-2(V) gene on chromosome 2q31 and that is characterized by the absence of widened atrophic scars.

Associated genes (2):
- col5a2b (collagen, type V, alpha 2b): implicated via orthology, IEA based on COL5A2 (Hsa)
- col5a2a (collagen, type V, alpha 2a): implicated via orthology, IEA based on COL5A2 (Hsa)

Identifier: DOID:0080726
Synonyms: COL5A2-related condition; COL5A2-RELATED DISORDERS; EDS2; EDSCL2; EDS II; Ehlers-Danlos syndrome, mild classic type
Parent terms: is a autosomal dominant disease; is a Ehlers-Danlos syndrome
